Organism: Homo sapiens
Source: Enrichr library PheWeb 2019
Set type: genes mapped to variants associated with a trait
Resource: http://pheweb.sph.umich.edu/

Genes (19):
CDKN3 TTC23 CGRRF1 USP10 CAV2 NCAM2 TSHZ2 FBLN2 THRB CAV1 CDH12 DAB2 SHISAL1 AC022819.2 SLC16A7 BCL2 LRRC28 ACTL8 ZFYVE26

Gene list: Primary thrombocytopenia
